Alpha cells
Homo sapiens, PanglaoDB

Organ: Pancreas
Germ layer: Endoderm

Canonical markers (41):
RFX6 TTR SH3GL2 TM4SF4 IRX1 CHGA SMARCA1 SLC38A5 PLCE1 KLHL41 GC NEUROD1 FEV GPR119 LOXL4 GLS CRYBA2 F10 RGS4 SLC30A8 MAFB NKX6-1 GCG DPP4 RESP18
PAX6 UCP2 PGR PTGER3 PEMT FXYD5 IRX2 ALDH1A1 FAP PCSK2 LDB2 SCGB2A1 ARX SCGN SMIM24 PYY

Other markers (6):
- GLP1R (glucagon like peptide 1 receptor)
- KCNK16 (potassium two pore domain channel subfamily K member 16)
- NKX2-2 (NK2 homeobox 2)
- PCSK1 (proprotein convertase subtilisin/kexin type 1)
- POU3F4 (POU class 3 homeobox 4)
- PRRG2 (proline rich and Gla domain 2)
